# regulation of signaling receptor activity

Organism: Canis lupus familiaris
Source: Gene Ontology annotations
Aspect: biological process
Evidence codes: ISS sequence or structural similarity

Any process that modulates the frequency, rate or extent of a signaling receptor activity. Receptor activity is when a molecule combines with an extracellular or intracellular messenger to initiate a change in cell activity.

Genes annotated directly (1):
- CGA (glycoprotein hormones, alpha polypeptide): involved in, ISS

Further genes annotated to more specific terms (1):
ERRFI1

Identifier: GO:0010469
Synonyms: regulation of signalling receptor activity
Parent terms: is a regulation of signal transduction; is a regulation of molecular function
Child terms with annotated genes: negative regulation of signaling receptor activity (1)
